Phenotype: oxidative stress resistance: normal (hydrogen peroxide)
Species: Candida albicans SC5314
Database: Candida Genome Database phenotype annotations
Parent terms: is a oxidative stress resistance: normal

Genes whose perturbation gives this phenotype (6):
- SSD1 (mRNA-binding translational repressor): null, homozygous diploid, classical genetics PMID:18515753
- SOD1 (superoxide dismutase): null, homozygous diploid, classical genetics PMID:12427960
- DDI1 (Ddi1p): null, homozygous diploid, classical genetics, grows similarly to wt on all oxidative stress compounds tested PMID:40702097
- RFX2 (Rfx2p): null, homozygous diploid, classical genetics PMID:19252121
- CAALFM_CR09100CA (pyridoxine 4-dehydrogenase): null, homozygous diploid, classical genetics PMID:15114480; overexpression, heterozygous diploid, classical genetics PMID:15114480
- TTR1 (dithiol glutaredoxin): null, homozygous diploid, classical genetics PMID:18273798
